# ZFPM1

Organism: Homo sapiens
Source: miEAA, miRTarBase mature

microRNAs (15):
hsa-miR-142-3p, hsa-miR-183-5p, hsa-miR-200c-3p, hsa-miR-29a-3p, hsa-miR-29b-3p, hsa-miR-29c-3p, hsa-miR-3130-5p, hsa-miR-423-3p, hsa-miR-4482-5p, hsa-miR-4764-3p, hsa-miR-500b-3p, hsa-miR-5682, hsa-miR-585-5p, hsa-miR-601, hsa-miR-6871-3p
